Organism: Homo sapiens
Source: DisGeNET, all sources
Class: Finding

Score 0.3 or more (6):
- PRR12 (proline rich 12)
- CDK8 (cyclin dependent kinase 8)
- UGP2 (UDP-glucose pyrophosphorylase 2)
- PIGB (phosphatidylinositol glycan anchor biosynthesis class B)
- KAT8 (lysine acetyltransferase 8)
- FCSK (fucose kinase)

Score 0.1 to 0.3 (121):
- AARS1 (alanyl-tRNA synthetase 1)
- APP (amyloid beta precursor protein)
- ASAH1 (N-acylsphingosine amidohydrolase 1)
- ATP6V1A (ATPase H+ transporting V1 subunit A)
- BRAF (B-Raf proto-oncogene, serine/threonine kinase)
- BUB1 (BUB1 mitotic checkpoint serine/threonine kinase)
- BUB1B (BUB1 mitotic checkpoint serine/threonine kinase B)
- CA8 (carbonic anhydrase 8 (inactive))
- CACNA1A (calcium voltage-gated channel subunit alpha1 A)
- CACNA1B (calcium voltage-gated channel subunit alpha1 B)
- CDH1 (cadherin 1)
- CDH3 (cadherin 3)
- CLTC (clathrin heavy chain)
- CTNND1 (catenin delta 1)
- CTSH (cathepsin H)
- CYP27A1 (cytochrome P450 family 27 subfamily A member 1)
- DNM1 (dynamin 1)
- DPYD (dihydropyrimidine dehydrogenase)
- EDN3 (endothelin 3)
- EDNRB (endothelin receptor type B)
- EEF1A2 (eukaryotic translation elongation factor 1 alpha 2)
- FGF12 (fibroblast growth factor 12)
- FGFR2 (fibroblast growth factor receptor 2)
- FOXE3 (forkhead box E3)
- FLT1 (fms related receptor tyrosine kinase 1)
- GABRB2 (gamma-aminobutyric acid type A receptor subunit beta2)
- GABRG2 (gamma-aminobutyric acid type A receptor subunit gamma2)
- GNAS (GNAS complex locus)
- GRIN2D (glutamate ionotropic receptor NMDA type subunit 2D)
- HCRT (hypocretin neuropeptide precursor)
- HGD (homogentisate 1,2-dioxygenase)
- HLA-DQB1 (major histocompatibility complex, class II, DQ beta 1)
- HLA-DRB1 (major histocompatibility complex, class II, DR beta 1)
- HRAS (HRas proto-oncogene, GTPase)
- KCNA2 (potassium voltage-gated channel subfamily A member 2)
- KCNB1 (potassium voltage-gated channel subfamily B member 1)
- KCNQ2 (potassium voltage-gated channel subfamily Q member 2)
- KCNQ3 (potassium voltage-gated channel subfamily Q member 3)
- KRAS (KRas proto-oncogene, GTPase)
- LIFR (LIF receptor subunit alpha)
- MEN1 (menin 1)
- MITF (melanocyte inducing transcription factor)
- MOG (myelin oligodendrocyte glycoprotein)
- NF1 (neurofibromin 1)
- NRAS (NRAS proto-oncogene, GTPase)
- NTRK2 (neurotrophic receptor tyrosine kinase 2)
- P2RY11 (purinergic receptor P2Y11)
- PAX3 (paired box 3)
- PAX6 (paired box 6)
- PLG (plasminogen)
- PPP3CA (protein phosphatase 3 catalytic subunit alpha)
- MAP2K1 (mitogen-activated protein kinase kinase 1)
- MAP2K2 (mitogen-activated protein kinase kinase 2)
- PSEN1 (presenilin 1)
- PSEN2 (presenilin 2)
- PYCR1 (pyrroline-5-carboxylate reductase 1)
- RPE65 (retinoid isomerohydrolase RPE65)
- RS1 (retinoschisin 1)
- SALL1 (spalt like transcription factor 1)
- SCN2A (sodium voltage-gated channel alpha subunit 2)
- SCN3A (sodium voltage-gated channel alpha subunit 3)
- SCN8A (sodium voltage-gated channel alpha subunit 8)
- SHH (sonic hedgehog signaling molecule)
- SLC1A2 (solute carrier family 1 member 2)
- SORL1 (sortilin related receptor 1)
- SOX10 (SRY-box transcription factor 10)
- STXBP1 (syntaxin binding protein 1)
- TNFSF4 (TNF superfamily member 4)
- VLDLR (very low density lipoprotein receptor)
- YWHAG (tyrosine 3-monooxygenase/tryptophan 5-monooxygenase activation protein gamma)
- AP3B2 (adaptor related protein complex 3 subunit beta 2)
- DPM1 (dolichyl-phosphate mannosyltransferase subunit 1, catalytic)
- SYNGAP1 (synaptic Ras GTPase activating protein 1)
- SYNJ1 (synaptojanin 1)
- BUB3 (BUB3 mitotic checkpoint protein)
- TRIP13 (thyroid hormone receptor interactor 13)
- SNAP29 (synaptosome associated protein 29)
- MPDU1 (mannose-P-dolichol utilization defect 1)
- CEP57 (centrosomal protein 57)
- SEMA3E (semaphorin 3E)
- ALG3 (ALG3 alpha-1,3- mannosyltransferase)
- ABCA7 (ATP binding cassette subfamily A member 7)
- TOMM40 (translocase of outer mitochondrial membrane 40)
- CORIN (corin, serine peptidase)
- TRAF3IP2 (TRAF3 interacting protein 2)
- TXNL4A (thioredoxin like 4A)
- CNKSR2 (connector enhancer of kinase suppressor of Ras 2)
- ZNF365 (zinc finger protein 365)
- TRAK1 (trafficking kinesin protein 1)
- VPS13A (vacuolar protein sorting 13 homolog A)
- SZT2 (SZT2 subunit of KICSTOR complex)
- IL17RA (interleukin 17 receptor A)
- POLR1A (RNA polymerase I subunit A)
- PARS2 (prolyl-tRNA synthetase 2, mitochondrial)
- NECAP1 (NECAP endocytosis associated 1)
- CYFIP2 (cytoplasmic FMR1 interacting protein 2)
- SLC25A24 (solute carrier family 25 member 24)
- DACT1 (dishevelled binding antagonist of beta catenin 1)
- ACTL6B (actin like 6B)
- WWOX (WW domain containing oxidoreductase)
- ATP8A2 (ATPase phospholipid transporting 8A2)
- TREM2 (triggering receptor expressed on myeloid cells 2)
- CHD7 (chromodomain helicase DNA binding protein 7)
- ARID1B (AT-rich interaction domain 1B)
- CLEC7A (C-type lectin domain containing 7A)
- ARV1 (ARV1 fatty acid homeostasis modulator)
- UBA5 (ubiquitin like modifier activating enzyme 5)
- DHDDS (dehydrodolichyl diphosphate synthase subunit)
- IL17RC (interleukin 17 receptor C)
- GORAB (golgin, RAB6 interacting)
- PRRT2 (proline rich transmembrane protein 2)
- IL17F (interleukin 17F)
- NUS1 (NUS1 dehydrodolichyl diphosphate synthase subunit)
- WDR81 (WD repeat domain 81)
- KCTD7 (potassium channel tetramerization domain containing 7)
- STOX1 (storkhead box 1)
- SLC13A5 (solute carrier family 13 member 5)
- TUBB2B (tubulin beta 2B class IIb)
- HCN1 (hyperpolarization activated cyclic nucleotide gated potassium channel 1)
- PCARE (photoreceptor cilium actin regulator)
- ALG11 (ALG11 alpha-1,2-mannosyltransferase)

Disease: Abnormality of vision
UMLS: C4025846
